protection from non-homologous end joining at telomere (GO:0031848)
Mus musculus, miEAA, GO Annotations indirect mature

microRNAs (14):
mmu-miR-7b-5p mmu-miR-686 mmu-miR-470-5p mmu-miR-466k mmu-miR-1933-5p mmu-miR-679-5p mmu-miR-3961 mmu-miR-466i-5p mmu-miR-499-5p mmu-miR-3059-5p mmu-miR-881-3p mmu-miR-3073a-5p mmu-miR-466d-5p mmu-miR-466l-5p
